Therapeutic Target Database, literature-reported target

Drugs by highest clinical status
Preclinical: PD-157695 (inhibitor)
Investigative: 6-Hydroxymethylpterin (inhibitor); P(1)-(6-Hydroxymethylpterin)-P(4)-(5'-adenosyl)tetraphosphate (inhibitor); [Pterin-6-Yl Methanyl]-Phosphonophosphate (inhibitor); 6-Hydroxymethyl-7,8-Dihydropterin (inhibitor); [3H]alphabeta-meATP (inhibitor); Acetate Ion (inhibitor)

Function: 2-amino-4-hydroxy-6-hydroxymethyldihydropteridine diphosphokinase activity, magnesium ion binding
Class: Kinase
Synonyms: PPPK; HPPK; 7,8-dihydro-6-hydroxymethylpterin-pyrophosphokinase; 6-hydroxymethyl-7,8-dihydropterin pyrophosphokinase; 2-amino-4-hydroxy-6-hydroxymethyldihydropteridine pyrophosphokinase
Gene: Bact folK
Target: Bacterial Hydroxymethyl-dihydropterin pyrophosphokinase (Bact folK)
